Organism: Danio rerio
Source: Gene Ontology annotations
Aspect: molecular function
Further genes annotated only to more specific terms: 592
Evidence codes: IBA biological aspect of ancestor; IDA direct assay; IEA electronic annotation; IMP mutant phenotype; IPI physical interaction; ISS sequence or structural similarity

Genes annotated directly (49):
- ascl1a (achaete-scute family bHLH transcription factor 1a): enables, IPI with insm1a (has input insm1a) PMID:23000964
- cbfb (core-binding factor subunit beta): contributes to, IBA
- cebp1 (CCAAT/enhancer binding protein (C/EBP) 1): enables, IPI with lyz (has input lyz) PMID:19275935; IEA
- cnbpa (CCHC-type zinc finger, nucleic acid binding protein a): enables, IDA PMID:23667590
- dazl (deleted in azoospermia like): enables, IMP PMID:19838299
- dlx3b (distal-less homeobox 3b): enables, IPI with bambib (has input bambib) PMID:24089471
- etv4 (ETS variant transcription factor 4): enables, IDA PMID:18177854; IDA PMID:9671318; IEA
- etv5b (ETS variant transcription factor 5b): enables, IDA PMID:18177854; IEA
- foxa2 (forkhead box A2): enables, IDA PMID:18455719; IEA
- foxd3 (forkhead box D3): enables, IDA PMID:16386728; IDA PMID:18068699; IEA
- foxh1 (forkhead box H1): enables, IMP PMID:21637786; IDA PMID:26618989; IEA
- foxj1a (forkhead box J1a): enables, IDA PMID:19011630; IEA
- foxn4 (forkhead box N4): enables, IDA PMID:18347092; IEA
- grhl3 (grainyhead like transcription factor 3): enables, IDA PMID:24915580
- hoxb1a (homeobox B1a): enables, IDA PMID:18787068; IDA PMID:24480644; IEA
- hoxb1b (homeobox B1b): enables, IDA PMID:24480644; IEA
- hsf1 (heat shock transcription factor 1): enables, IDA PMID:17134927; IDA PMID:22528049; IEA
- hsf4 (heat shock transcription factor 4): enables, IDA PMID:22528049; IEA
- insm1a (INSM transcriptional repressor 1a): enables, IPI with insm1a (has input insm1a) PMID:23000964; IPI with bcl11aa (has input bcl11aa) PMID:23000964; IPI with hbegfa (has input hbegfa) PMID:23000964; IPI with ascl1a (has input ascl1a) PMID:23000964; 1 more
- klf1 (KLF transcription factor 1): enables, IDA PMID:18941117
- lef1 (lymphoid enhancer binding factor 1): enables, IPI with foxp2 (has input foxp2) PMID:18950487
- mafaa (MAF bZIP transcription factor Aa): enables, IDA PMID:11134968
- meox1 (mesenchyme homeobox 1): enables, IDA PMID:25119043
- nfe2 (nuclear factor, erythroid 2): contributes to, IPI with UniProtKB:Q61827 PMID:12388799 | enables, IEA
- nr1d1 (nuclear receptor subfamily 1, group d, member 1): enables, IDA PMID:17496157; IEA
- nr6a1a (nuclear receptor subfamily 6, group A, member 1a): enables, IEA; ISS
- nr6a1b (nuclear receptor subfamily 6, group A, member 1b): enables, IEA; ISS
- pou5f3 (POU domain, class 5, transcription factor 3): enables, IDA PMID:23950494; IPI with sox19b (has input sox19b) PMID:23950494; IPI with bambia (has input bambia) PMID:23950494; IPI with nanog (has input nanog) PMID:23950494; 5 more
- pou6f2 (POU class 6 homeobox 2): enables, IDA PMID:25190811
- pparda (peroxisome proliferator-activated receptor delta a): enables, IDA PMID:27979767; IEA
- ptf1a (pancreas associated transcription factor 1a): enables, IPI with ppdpfa (has input ppdpfa) PMID:19067490; IEA
- rad21a (RAD21 cohesin complex component a): enables, IDA PMID:20553708
- rag1 (recombination activating 1): enables, IPI with rag1, rag2 (has input rag1; has input rag2) PMID:26548953; IEA; ISS; IBA
- rag2 (recombination activating gene 2): enables, IPI with rag1, rag2 (has input rag1; has input rag2) PMID:26548953; IBA
- runx1 (RUNX family transcription factor 1): enables, IPI with lyz (has input lyz) PMID:19275935
- si:ch211-202h22.10 (si:ch211-202h22.10): enables, IBA; IEA
- smad2 (SMAD family member 2): enables, IDA PMID:23950494
- smad4a (SMAD family member 4a): enables, IPI with myf5 (has input myf5) PMID:21159776
- sox2 (SRY-box transcription factor 2): enables, IDA PMID:23950494; IPI with sox19b (has input sox19b) PMID:23950494; IPI with bambia (has input bambia) PMID:23950494; IPI with nanog (has input nanog) PMID:23950494; 5 more
- spi1b (Spi-1 proto-oncogene b): enables, IPI with lyz (has input lyz) PMID:19275935; IEA
- tal1 (T-cell acute lymphocytic leukemia 1): enables, IDA PMID:24984259
- tbx5a (T-box transcription factor 5a): enables, IDA PMID:18347092
- tbxta (T-box transcription factor Ta): enables, IDA PMID:23950494
- tcf3a (transcription factor 3a): enables, IDA PMID:24984259
- thap1 (THAP domain containing, apoptosis associated protein 1): enables, IEA; ISS
- tp53 (tumor protein p53): enables, IDA PMID:25668429
- vax2 (ventral anterior homeobox 2): enables, IDA PMID:23669349
- vsx2 (visual system homeobox 2): enables, IDA PMID:19344499; IEA
- zbtb4 (zinc finger and BTB domain containing 4): enables, IDA PMID:20978132

Genes annotated directly: enables, IEA (285):
foxq1b, nfil3-6, creb1b, zgc:171604, dmrt1, foxn2b, si:ch73-382f3.1, fli1rs, hsf5, znf1007, znf1141, foxo1a, si:cabz01054394.5, lonp1, rarab, foxp1a, si:ch1073-224n8.1, pparaa, rarga, si:ch211-223a21.4, foxg1c, rxrba, hoxa1a, si:dkey-172o19.2, zgc:162958,
nr1h3, bach2a, gata3, foxl3, gata1b, si:ch73-299h12.1, erg, spi1a, esr2a, wu:fa05b01, prdm1b, foxa, fosl1b, znf1008, esrrb, gata2a, zgc:174574, gmeb2, si:dkey-18a10.3, stat3, fosaa, mta3, gata2b, si:dkeyp-53d3.3, rargb,
zgc:173705, foxc1b, hnf4a, zgc:162962, nfyba, foxl2b, si:ch211-212k5.4, znf1040, nfil3-3, znf990, nr4a1, esr1, nr1i2, rorc, ches1, tefb, si:cabz01021428.1, erfl1, zgc:171901, si:cabz01021430.2, esr2b, foxp1b, zgc:113372, nr4a3, creb5b,
gb:ai877918, rxrab, zgc:162936, znf1117, nfe2l1b, si:dkeyp-121d2.7, etv5a, foxi3b, nr5a2, june, creb3l3b, si:cabz01071909.2, znf1032, irf1b, si:ch73-299h12.8, znf569l, znf1059, jund, wu:fi42h12, wu:fe17e08, si:ch211-207i20.2, vdra, elk1, rxrbb, zgc:172128,
si:dkey-182i3.8, raraa, si:dkeyp-104f11.6, gatad2b, si:dkey-56e3.3, rxraa, si:ch211-235i11.5, fli1, foxf2b, si:cabz01071911.4, foxp3b, si:ch73-158p21.7, rerea, cremb, zgc:174564, dmrt3b, gatad1, elf1, jdp2b, si:dkeyp-2e4.7, nr2f6b, si:ch211-191d2.2, nr2e3, znf1174, si:dkey-14d8.1,
hnf4g, zgc:173713, wu:fc30c06, foxj3, si:dkey-77f5.8, foxi3a, atf2, elk4, si:cabz01071907.1, wu:fb44c10, wu:fc31d10, ets1, fosl2l, tsn, mafk, nfil3-5, bach1b, si:dkey-237m9.1, si:ch73-367f21.6, si:ch211-162i8.2, hlfb, atf5b, zgc:174928, crema, creb3l1,
blf, si:rp71-1g18.1, zgc:113135, zgc:101130, foxf1, znf410, rorcb, wu:fd12e08, si:dkey-262g12.10, mafa, nfil3-4, foxd2, nr2f1b, fev, rxrga, prdm1c, bach2b, nr2f5, crebzf, znf1067, si:ch73-40a17.4, si:ch73-144d13.4, si:dkey-1b17.4, mta1, polrmt,
foxo4, si:ch73-120g24.4, si:dkeyp-2e4.3, hoxc1a, si:cabz01054396.2, si:rp71-45k5.2, elf2b, pbx1b, znf1181, creb3l4, foxq1a, nr1d2a, zgc:171673, si:cabz01069015.1, si:dkey-33c14.6, foxj2, zgc:158320, foxo1b, fosl1a, etv6, si:dkey-1b17.5, nr2f2, vdrb, foxj1b, si:ch73-266f23.4,
fosb, esrra, erfl3, znf770, znf1162, si:dkeyp-2e4.5, mta2, si:dkeyp-2e4.2, si:dkey-30f3.2, foxq2, foxd1, nr1d4a, dmrta2, zgc:113364, znf1179, si:ch211-241b2.4, nr2c2, foxp2, znf1035, znf1167, roraa, znf1186, foxc1a, jdp2a, zgc:174573,
si:dkey-262g12.3, zgc:173709, znf1069, thrab, nr2f1a, irf2a, elf3, mafga, si:ch211-153j24.3, thrb, foxe1, zgc:174702, creb5a, si:dkey-7l6.3, zgc:174263, si:dkey-20i20.2, irf2b, esrrgb, si:cabz01069013.3, esrrd, batf2, spi2, rorab, si:dkey-262g12.12, spdef,
si:ch1073-127d16.1, foxn3, wu:fj65e12, zgc:194215, zmp:0000001003, zgc:113050, creb3l3l, dbpb, foxn2a, si:cabz01021426.2, foxk2a, rereb, thraa, gatad2ab, si:ch211-40k21.9, foxp4, zgc:162972, zgc:173624, esrrga, vsx1, tefa, ehf, gmeb1, zgc:174703, si:dkey-182i3.10,
nr1h5, foxp3a, foxk2b, si:dkeyp-53d3.5, elk3, foxg1b, atf6, ddit3, si:ch1073-398c20.3, rxrgb

Genes annotated directly: enables, IBA (7):
- csrnp1a (cysteine and serine rich nuclear protein 1a)
- myrf (myelin regulatory factor)
- mybbp1a (MYB binding protein (P160) 1a)
- myrfl (myelin regulatory factor like)
- jmjd4 (jumonji domain containing 4)
- csrnp1b (cysteine and serine rich nuclear protein 1b)
- csrnp2 (cysteine and serine rich nuclear protein 2)

Genes annotated directly: enables, ISS (9):
batf, egr1, hhex, pou4f3, sox21a, sox21b, tbx1, zgpat, znf711

GO term: sequence-specific DNA binding
Binding to DNA of a specific nucleotide composition, e.g. GC-rich DNA binding, or with a specific sequence motif or type of DNA e.g. promotor binding or rDNA binding.
Identifier: GO:0043565
Synonyms: sequence specific DNA binding
Parent terms: is a DNA binding
Child terms with annotated genes: methyl-CpG binding (6); telomeric repeat DNA binding (19); sequence-specific single stranded DNA binding (4); sequence-specific double-stranded DNA binding (767)
